# inviable after spore germination, single or double cell division, small cell

Organism: Schizosaccharomyces pombe
Source: PomBase single-locus phenotype annotations

A phenotype in which a spore germinates to produce a cell that is smaller than normal and undergoes one or two rounds of cell division.

Genes whose perturbation gives this phenotype (1):
- shk1 (PAK-like kinase Shk1): shk1delta (deletion, microscopy) PMID:8846783

Identifier: FYPO:0004531
Synonyms: inviable after spore germination, single or double cell division, decreased cell size; inviable after spore germination, single or double cell division, reduced cell size; inviable following spore germination, single or double cell division, small cell; inviable germinated spore, single cell or double division, small cell; lethal after spore germination, single or double cell division, small cell
Parent terms: is a small vegetative cell; is a inviable after spore germination, single or double cell division; is a inviable vegetative cell with abnormal cell morphology
